dopamine uptake
Canis lupus familiaris, Gene Ontology annotations

The directed movement of dopamine into a cell.

Identifier: GO:0090494
Parent terms: is a catecholamine uptake
Child terms with annotated genes: dopamine uptake involved in synaptic transmission (1)
Aspect: biological process
Evidence codes: IEA electronic annotation

Genes annotated directly: involved in, IEA (6):
SLC6A3 SLC22A2 SLC22A1 MAPK15 SLC29A4 SLC22A3

Further genes annotated to more specific terms (1):
- SLC6A2 (solute carrier family 6 member 2)
